Disease: Selective mutism specific to childhood and adolescence
Species: Homo sapiens
Database: DisGeNET, all sources
UMLS: C1456326
Class: Mental or Behavioral Dysfunction

Score below 0.1, mostly text-mined (6):
CNTNAP2 FMR1 KRT7 TAL1 SCLY FOXP2
